Fanconi Anemia
Homo sapiens, Enrichr library DisGeNET

Set type: genes associated with a disease
Resource: https://www.disgenet.org

Genes (289):
AAAS, AAVS1, ABCC2, ABCC4, ABL1, ACP1, AFP, ALDH1A1, ALDH2, APP, AR, ARHGAP24, ASXL1, ATAD5, ATF7IP, ATM, ATR, ATXN1, BABAM1, BACH1, BCL6, BCR, BIK, BLM, BLZF1,
BRCA1, BRCA2, BRIP1, CASP3, CASP8, CAT, CBLL2, CCNB1, CCNE1, CCR7, CD33, CD34, CDC42, CDH1, CDK1, CDKN1A, CENPS, CENPS-CORT, CENPX, CHEK1, CIITA, COL11A2, COX4I1, CRIPTOP6, CSF2,
CT55, CTBP1, CTSB, CYP2B6, DCLRE1A, DCLRE1B, DDB1, DDX11, DEL11P13, DHFR, DKK1, DLK1, DNA2, E2F1, EDIL3, EGR1, EIF2AK2, ELF4, EPHB2, EPO, ERBB2, ERCC1, ERCC2, ERCC4, ERCC5,
ESR1, EXO1, FAAP20, FAAP24, FAH, FAN1, FANCA, FANCB, FANCC, FANCD2, FANCE, FANCF, FANCG, FANCI, FANCL, FANCM, FHIT, FOXF1, FRA16D, FRZB, FSTL1, FUT1, GABRG1, GADD45G, GATA3,
GH1, GINS2, GOLGA4, GORASP1, GPX4, GSK3B, GSTK1, GSTM1, GSTP1, GSTT1, GYPA, H2AX, HBG2, HDAC9, HES1, HIC1, HIF1A, HMOX1, HNF4A, HPGDS, HPRT1, HSP90AA1, ICAM1, IFNA1, IFNA13,
IFNG, IKZF1, IL13, IL1B, IL4, IL6, INHBA, INSR, JAK1, JAK2, KAT5, KIT, LOC107984056, LRP2, LTA, MAD2L2, MAPK1, MAPK8, MCM4, MECOM, MEFV, MGMT, MIR181C, MIR34A, MIR7-3HG,
MLH1, MMP7, MMP9, MPG, MRC1, MRE11, MRPL36, MSH2, MSH3, MSH6, MTHFR, MTOR, MUL1, MUS81, MX1, NBN, NCAM1, NEIL1, NELFE, NFKB1, NGFR, NLN, NLRP2, NME1, NOTCH1,
NPM1, OCRL, OPN4, OPRM1, PAFAH1B1, PALB2, PARP1, PARPBP, PAX6, PCNA, PHF1, PKLR, PMS2, POLD1, PRDX6, PRH1, PRH2, PRKDC, PRKN, PRTN3, PSEN1, PTGS2, PTPRU, RAC1, RAD18,
RAD50, RAD51, RAD51C, RAD51D, RB1, REG1A, RELA, RETN, REV1, RFWD3, RIMS2, RNF168, RNF4, RNF8, ROMO1, RPS19, RUNX1, RUVBL1, RUVBL2, SAA1, SAA@, SCT, SELP, SEMA6A, SETBP1,
SF3B1, SFRP1, SLC12A9, SLC22A3, SLC25A3, SLCO6A1, SLX4, SMAD4, SMARCA4, SNU13, SOAT1, SOD2, SPHAR, SPP1, SPTAN1, SPTBN1, STAT1, STMN1, SYF2, SYT1, TAP2, TBPL1, TCF4, TELO2, TERC,
TERF2, TET2, TH, TIMM8A, TLR8, TNF, TOP1, TP53, TP53BP1, TP73, TPO, TTK, TXN, TYRO3, UBE2T, UBL5, UCN, UHRF1, UIMC1, USP1, USP11, USP16, VCAM1, WDR48, WDTC1,
WEE1, WNK1, WRN, WT1, XPO1, XRCC2, XRCC3, XRCC4, XRCC5, XRCC6, YWHAE, ZBTB32, ZBTB7A, ZEB1
